# protein localization to kinetochore (GO:0034501)

Organism: Homo sapiens
Source: miEAA, GO Annotations indirect mature

microRNAs (187):
hsa-miR-4487, hsa-miR-548ac, hsa-miR-6838-5p, hsa-miR-301a-5p, hsa-miR-6865-5p, hsa-miR-302a-3p, hsa-miR-4691-5p, hsa-miR-205-5p, hsa-miR-7-5p, hsa-miR-376a-3p, hsa-miR-6884-5p, hsa-miR-3670, hsa-miR-18a-3p, hsa-miR-124-3p, hsa-miR-410-3p, hsa-miR-222-3p, hsa-miR-1295b-3p, hsa-miR-3664-5p, hsa-miR-6802-5p, hsa-miR-877-5p, hsa-miR-383-3p, hsa-miR-455-3p, hsa-miR-802, hsa-let-7i-5p, hsa-miR-548h-3p,
hsa-miR-301b-5p, hsa-miR-548d-3p, hsa-miR-127-5p, hsa-miR-6800-5p, hsa-miR-514a-5p, hsa-miR-641, hsa-miR-155-5p, hsa-miR-548z, hsa-miR-6746-5p, hsa-miR-656-3p, hsa-miR-186-3p, hsa-miR-188-5p, hsa-miR-424-5p, hsa-miR-513a-5p, hsa-miR-92b-3p, hsa-miR-4750-3p, hsa-miR-15b-5p, hsa-miR-1255b-2-3p, hsa-miR-548at-3p, hsa-miR-605-5p, hsa-miR-651-3p, hsa-let-7a-5p, hsa-miR-3674, hsa-miR-556-3p, hsa-miR-24-3p,
hsa-miR-6876-5p, hsa-miR-615-3p, hsa-miR-31-5p, hsa-miR-302d-5p, hsa-miR-1304-5p, hsa-miR-944, hsa-miR-6738-3p, hsa-miR-378a-3p, hsa-miR-885-5p, hsa-miR-485-5p, hsa-miR-215-5p, hsa-miR-135b-3p, hsa-miR-4468, hsa-miR-4477b, hsa-miR-21-5p, hsa-miR-193b-3p, hsa-miR-935, hsa-miR-141-5p, hsa-miR-8071, hsa-miR-376a-5p, hsa-miR-633, hsa-miR-6828-3p, hsa-miR-1179, hsa-miR-4786-3p, hsa-let-7e-5p,
hsa-miR-4800-5p, hsa-miR-1276, hsa-miR-744-3p, hsa-miR-25-5p, hsa-miR-4327, hsa-miR-2053, hsa-miR-3143, hsa-miR-627-3p, hsa-miR-5585-5p, hsa-miR-1303, hsa-miR-4476, hsa-miR-3927-5p, hsa-miR-3617-5p, hsa-miR-148a-3p, hsa-miR-4478, hsa-miR-125b-5p, hsa-miR-8065, hsa-miR-3929, hsa-miR-101-3p, hsa-miR-558, hsa-miR-302b-5p, hsa-miR-384, hsa-miR-548aa, hsa-miR-4747-3p, hsa-miR-1-3p,
hsa-miR-6832-3p, hsa-let-7d-5p, hsa-miR-7157-5p, hsa-miR-27b-3p, hsa-miR-548as-3p, hsa-miR-4714-5p, hsa-miR-4535, hsa-miR-107, hsa-miR-524-5p, hsa-miR-3685, hsa-let-7b-5p, hsa-miR-659-5p, hsa-miR-3123, hsa-miR-590-3p, hsa-miR-4685-3p, hsa-miR-6507-5p, hsa-miR-6866-3p, hsa-miR-520d-5p, hsa-miR-6071, hsa-miR-4649-3p, hsa-miR-4719, hsa-miR-4287, hsa-miR-337-3p, hsa-miR-6868-3p, hsa-miR-543,
hsa-miR-497-5p, hsa-miR-92a-3p, hsa-miR-26a-5p, hsa-miR-1277-5p, hsa-miR-8083, hsa-miR-548ap-3p, hsa-miR-5688, hsa-miR-6814-5p, hsa-miR-1250-3p, hsa-miR-6516-5p, hsa-miR-3910, hsa-miR-4275, hsa-miR-34a-5p, hsa-miR-6792-3p, hsa-miR-1251-3p, hsa-miR-492, hsa-miR-548t-3p, hsa-miR-27a-3p, hsa-miR-3185, hsa-miR-4722-5p, hsa-miR-663a, hsa-miR-6828-5p, hsa-miR-548bb-3p, hsa-miR-488-5p, hsa-miR-6840-3p,
hsa-miR-106a-3p, hsa-miR-544a, hsa-miR-103a-3p, hsa-miR-16-5p, hsa-miR-4695-5p, hsa-miR-3161, hsa-miR-26b-5p, hsa-miR-29b-2-5p, hsa-miR-495-3p, hsa-miR-6499-3p, hsa-miR-15a-5p, hsa-miR-7977, hsa-miR-548ay-3p, hsa-miR-204-5p, hsa-miR-665, hsa-miR-6861-3p, hsa-miR-202-5p, hsa-miR-191-5p, hsa-miR-4310, hsa-miR-6815-5p, hsa-miR-7843-3p, hsa-miR-6749-3p, hsa-miR-599, hsa-miR-7160-5p, hsa-miR-3124-3p,
hsa-miR-4256, hsa-miR-3613-3p, hsa-miR-6504-3p, hsa-miR-3160-3p, hsa-miR-4670-3p, hsa-miR-192-5p, hsa-miR-211-5p, hsa-miR-195-5p, hsa-miR-4524b-3p, hsa-miR-6771-5p, hsa-miR-497-3p, hsa-miR-587
